occupational dermatitis
Mus musculus, Alliance of Genome Resources disease annotations

A recurrent contact dermatitis caused by substances found in the work place.

Identifier: DOID:4404
Synonyms: industrial dermatoses; industrial dermatosis; occupational allergic contact dermatitis; occupational eczema
Parent terms: is a contact dermatitis; is a Occupational Diseases
Evidence codes: IEA electronic annotation

Associated genes (3):
- Nat1 (N-acetyl transferase 1): implicated via orthology, IEA based on NAT1 (Hsa), NAT2 (Hsa)
- Nat2 (N-acetyltransferase 2 (arylamine N-acetyltransferase)): implicated via orthology, IEA based on NAT1 (Hsa), NAT2 (Hsa)
- Nat3 (N-acetyltransferase 3): implicated via orthology, IEA based on NAT1 (Hsa), NAT2 (Hsa)
